Organism: Mus musculus
Source: Enrichr library MGI Mammalian Phenotype 2017
Set type: genes associated with a phenotype

Genes (13):
- Bmp4 (bone morphogenetic protein 4)
- Cxcr4 (C-X-C motif chemokine receptor 4)
- Dnah11 (dynein, axonemal, heavy chain 11)
- Dnah5 (dynein, axonemal, heavy chain 5)
- Dync2h1 (dynein cytoplasmic 2 heavy chain 1)
- Lzts2 (leucine zipper, putative tumor suppressor 2)
- Mks1 (MKS transition zone complex subunit 1)
- Nfia (nuclear factor I/A)
- Pcnt (pericentrin (kendrin))
- Plxnb2 (plexin B2)
- Slit2 (slit guidance ligand 2)
- Wdpcp (WD repeat containing planar cell polarity effector)
- Zbtb14 (zinc finger and BTB domain containing 14)

Gene set: MP:0004017 duplex kidney
